Therapeutic Target Database, clinical trial target

Drugs by highest clinical status
Phase 1/2: LY3039478 (inhibitor)

Function: Upon ligand activation through the released notch intracellular domain (NICD) it forms a transcriptional activator complex with RBPJ/RBPSUH and activates genes of the enhancer of split locus. Affects the implementation of differentiation, proliferation and apoptotic programs. May regulate branching morphogenesis in the developing vascular system. Functions as a receptor for membrane-bound ligands Jagged1, Jagged2 and Delta1 to regulate cell-fate determination.
Class: Notch protein
Synonyms: hNotch4; Notch 4; Neurogenic locus notch homolog protein 4; INT3
Gene: NOTCH4
Target: Notch-4 receptor (NOTCH4)
